# GOBP_REGULATION_OF_LOW_DENSITY_LIPOPROTEIN_PARTICLE_CLEARANCE

Organism: Mus musculus
Source: MSigDB 2026.2.Mm, GO biological process

regulation of low-density lipoprotein particle clearance

Members (17):
- Cnpy2 (canopy FGF signaling regulator 2)
- Trem2 (triggering receptor expressed on myeloid cells 2)
- Anxa2 (annexin A2)
- Abcc8 (ATP-binding cassette, sub-family C member 8)
- Itgb3 (integrin beta 3)
- Pcsk9 (proprotein convertase subtilisin/kexin type 9)
- Il19 (interleukin 19)
- Mylip (myosin regulatory light chain interacting protein)
- Itgav (integrin alpha V)
- Hnrnpk (heterogeneous nuclear ribonucleoprotein K)
- Ldlr (low density lipoprotein receptor)
- Csk (c-src tyrosine kinase)
- Apoc3 (apolipoprotein C-III)
- Khsrp (KH-type splicing regulatory protein)
- Nr1h4 (nuclear receptor subfamily 1, group H, member 4)
- Crp (C-reactive protein, pentraxin-related)
- Ldlrap1 (low density lipoprotein receptor adaptor protein 1)

Exact source: GO:0010988
